nucleotide-excision repair factor 2 complex
Saccharomyces cerevisiae S288C, Gene Ontology annotations

One of several protein complexes involved in nucleotide-excision repair; possesses damaged DNA binding activity. In S. cerevisiae, it is composed of Rad4p and Rad23p.

Identifier: GO:0000111
Synonyms: NEF2 complex
Parent terms: is a nucleotide-excision repair complex
Aspect: cellular component
Evidence codes: IBA biological aspect of ancestor; IDA direct assay; IPI physical interaction

Genes annotated directly (3):
- RAD23 (Rad23p): part of, IPI PMID:25562780; IDA PMID:7768886
- RAD34 (Rad34p): part of, IBA
- RAD4 (Rad4p): part of, IPI PMID:25562780; IDA PMID:7768886; IBA
